Organism: Saccharomyces cerevisiae S288C
Source: Gene Ontology annotations
Aspect: cellular component
Evidence codes: IBA biological aspect of ancestor; IDA direct assay; IEA electronic annotation

Genes annotated directly (3):
- NUS1: part of, IDA PMID:25066056; IEA; IBA
- RER2: part of, IDA PMID:25066056; IBA
- SRT1: part of, IDA PMID:25066056; IBA

GO term: dehydrodolichyl diphosphate synthase complex
A protein complex which is capable of dehydrodolichyl diphosphate synthase activity.
Identifier: GO:1904423
Parent terms: is a polyprenyl diphosphate synthase complex
